Gene set: PMC10573127__F2
Species: Homo sapiens
Database: Harmonizome dataset PFOCR Pathway Figure Associations 2024
Description: Molecular pathways involved in multiciliogenesis (Pathway Figure Optical Character Recognition, )
Study: PMC10573127
Link: https://pfocr.wikipathways.org/figures/PMC10573127__F2.html
Set type: pathway
Association: protein-pathway associations extracted from figures in published literature
Measurement: association by literature curation

Genes (9):
MCIDAS MCC RFX2 E2F4 RFX3 MYB NOTCH1 FOXJ1 CCNO
